Organism: Homo sapiens
Source: ChEA3 tissue library, brain
Content: genes co-expressed with the factor in samples of this tissue

Co-expressed genes (300):
ACVR2B, FNBP1L, NREP, TUBB, RNF139, GGTLC4P, GGTLC1, TUBA1A, KRT28, RP11-214K3.5, MYO5BP1, WSB1, ROBO1, RP11-586E1.1, ARID1A, UBA6, ZNF532, DDX5, NONO, ZBTB10, KDM1A, IGSF3, EEF1G, CTNND1, CHD7,
ANKRD10, EIF4G2, RP11-393I2.2, RP11-107P7.6, GPC2, CRMP1, DCHS1, XPR1, MAGED4, ZNF462, PGAP1, TIA1, LCOR, ZFHX4, POGZ, DCAF7, NOL4L, DCC, ZNF286A, CEP170, NUP160, ARID2, DCX, RP5-966M1.7, HMGCS1,
RP1-27O5.3, CBX5, THRAP3, CSNK1A1, TP53BP1, TMPRSS11GP, MAGED2, PABPC1P7, MYEF2, VANGL2, MAGED4B, EIF4EBP2, DLG5, IGF1R, GSE1, PBRM1, SLC39A6, FAM110B, CKAP5, MTF2, LRCH2, SKIL, ZKSCAN1, GREB1L, AFDN,
CLHC1, JAKMIP2, ARL5B, JARID2, MN1, POLR2B, CD24, RFX3, ZNF286B, RBFOX2, RP11-622J9.1, FYTTD1, MIB1, SF3B1, GNAI3, SOX4, TCF12, MAML3, ADNP, ACLY, ATAT1, RBM6, MLLT11, USP22, CEMIP2,
PPP6R3, ST8SIA2, BCOR, RPS3A, IVNS1ABP, LCORL, AFTPH, SINHCAF, SLCO5A1, MAP1B, KLF7, FZD3, SEMA6A, XRCC5, PCDHA4, KCTD9P3, SETBP1, FDFT1, DPYSL2, ZNF445, NAV1, MORF4L2, SOX11, CREB5, IDH1,
PHIP, STMN1, PPIP5K2, DPYSL3, KLHL28, ZFP42, RP11-93K22.1, BAZ2B, VCAN, HDAC2, CCNG1, EIF3E, ZNF124, RP11-460G11.2, ERV3-1, CHD9, RDH16, MEST, G3BP1, ZNF254, WFDC11, RSPRY1, LBR, LBH, AFAP1,
CPNE3, PABPC1P8, RAB2B, ZNF518A, SEPTIN11, TGFBR1, ZMYM2, RALGAPA2, QRICH1, CPN2, ARHGAP28, TUBB3, LY9, ZBTB37, ZNF292, PTPRG, FAT4, AKAP13, GGTLC3, DYNAP, PBX1, CD200, GDI2, TNRC6B, EIF4B,
DCAF13P1, H3-3B, FAT1, RO60, MID1, THUMPD1, FGD4, IGFBPL1, LMBR1L, UGT2A1, KIDINS220, TET1, TNPO1, TOP2B, CASP3, APOBR, MTPAP, RGMB, EFNA2, PTBP3, TTC3, TRO, RPL39, AL365202.1, TOB1,
GADL1, THSD7A, PABPC1P12, SLC44A5, TET2, CPNE1, RIMKLB, NYNRIN, ROBO2, RBM4, MEX3C, CHD4, CORO1C, CABP4, SYNE2, SMARCE1, PATL2, LDHAL6CP, MCOLN3, FHDC1, FYB2, NHLH2, CACNA1H, MEIS2, AP3M1,
ZFTA, HIF1A, AF111168.1, SLC46A2, WNK3, FUBP1, CASK, SCYL2, GNG2, DAAM1, ZC2HC1A, BMPR1A, TP53INP1, IQCF3, KIAA1549, ANKRD50, ACAP2, HNRNPA0, CD276, LRRN1, RP1-76C18.1, COPB1, CCNT1, TMEM236, ZNF410,
SVIL, GSTA4, DDX3X, IST1, DISP3, MAP6, ZNF518B, RBPJ, ZNF776, ARMH4, MPZL1, TMEM169, NHSL1, RP11-384K6.6, GIPR, CNOT9, PCDHGA1, ZBTB17, PIK3R3, HYAL4, WDR19, CTNNB1, RP11-490K7.4, PHF6, RBP1,
KAT6B, ZNF117, KLF12, KMT2E, APELA, ARF4, ONECUT2, EBF1, PRKCI, MYT1, CASP2, ALG10B, CHD1, TRIM24, CTTNBP2NL, NUP205, GGT2P, KLHL7, PRDM14, HSD17B2, SP3, TMEM33, SLFN12L, KDM3B, BNIP3L

Transcription factor: KDM5B (lysine demethylase 5B)
